# microtubule plus-end (GO:0035371)

Organism: Rattus norvegicus
Source: miEAA, GO Annotations indirect mature

microRNAs (1):
- rno-miR-290
